# UDP-galactose transmembrane transport

Organism: Aspergillus nidulans FGSC A4
Source: Gene Ontology annotations
Aspect: biological process
Evidence codes: IBA biological aspect of ancestor; IEA electronic annotation

The process in which UDP-galactose is transported across a membrane.

Genes annotated directly (1):
- hut1: involved in, IBA; IEA

Further genes annotated to more specific terms (1):
- ANIA_10676 (putative UDP-galactose transporter)

Identifier: GO:0072334
Synonyms: UDP-galactose membrane transport
Parent terms: is a pyrimidine nucleotide-sugar transmembrane transport
Child terms with annotated genes: UDP-galactose transmembrane import into Golgi lumen (1)
